# Rett Syndrome

Organism: Homo sapiens
Source: Enrichr library Elsevier Pathway Collection
Set type: genes taking part in a curated pathway
Resource: http://www.transgene.ru/disease-pathways/

Genes (19):
- AR (androgen receptor)
- BCR (BCR activator of RhoGEF and GTPase)
- BDNF (brain derived neurotrophic factor)
- CAMKK2 (calcium/calmodulin dependent protein kinase kinase 2)
- CFL1 (cofilin 1)
- DNMT1 (DNA methyltransferase 1)
- EGR1 (early growth response 1)
- ERBB2 (erb-b2 receptor tyrosine kinase 2)
- GRB2 (growth factor receptor bound protein 2)
- HDAC1 (histone deacetylase 1)
- IGFBP3 (insulin like growth factor binding protein 3)
- LIMK1 (LIM domain kinase 1)
- MECP2 (methyl-CpG binding protein 2)
- NTRK2 (neurotrophic receptor tyrosine kinase 2)
- PTPN1 (protein tyrosine phosphatase non-receptor type 1)
- RAC1 (Rac family small GTPase 1)
- SHC1 (SHC adaptor protein 1)
- SOS1 (SOS Ras/Rac guanine nucleotide exchange factor 1)
- YBX1 (Y-box binding protein 1)
